Transcription factor: Crtc2 (CREB regulated transcription coactivator 2) (part 1 of 2)
Species: Mus musculus
Database: TFLink, small- and large-scale evidence

Targets (6695):
Utp18 Ppp2cb Hmg20a Kpna2 Zfyve21 Pum3 Nap1l4 Prkag3 Mettl21a Rchy1 Aph1a Brd2 Zbtb12 Paxip1 Nedd1 Dcaf11 Gstm5 Brd1 Ttc27 Cdk2ap1 A930002H24Rik Rnf139 Tent4a Ms4a6d Rpusd3
Stx18 Gpr155 Cd2ap Bfar Dgcr6 Jmjd8 Pdpk1 Nhs Klhl42 Pick1 Rbm8a Angel2 Ranbp6 Ndufa5 Mlip Ctsa Ptpn23 Il1rap Hnrnpl Fbln5 Fam227a Hdx Unc5c Fus Ddx23
Lamtor1 Slc2a13 Ube2o Pja1 Luc7l2 Ccnl2 Qtman Trappc2l Zfp251 Mfn1 Adipor2 Rap2a Cab39 Hspb2 Mib2 Smarcad1 Dhx16 Kdm4b Srsf5 Fbxl18 Wsb2 Rpl41 Dennd10 Csrp1 Wdr47
Acin1 Haus6 Blzf1 5730596B20Rik Ankrd13d Ncor2 Slc7a6 Selenof Cdca2 Unc13c Spcs3 Cenpe Eef1akmt4 Adam9 Ugt1a6a Hnrnpa3 Slc35a4 Ift52 Ticrr Ywhaz Plekhh2 Ctdnep1 Eif4g1 Nup50 Gm20695
Rbm15 Etfa Marchf7 Stub1 Tusc2 Cplane1 Aurka Ttc39a Casp4 Ifi47 Oxsr1 Alpk1 Mindy1 Abcb1b Lrrn4cl Rufy2 Pdhx Nip7 Ndufv1 Armcx4 Pop5 Iffo2 Mast2 Sppl2a Fastkd2
Ncam1 Creb1 Skic8 Stk40 2610021A01Rik Zfp395 Hdac11 Abca8b Crkl Rundc1 Clk2 Dhx33 Sart3 Spryd4 Ndufb5 Cyb5r1 Fkbp2 Mob3a Entpd2 Krt13 Zfp617 Batf2 Tom1l2 Ppp6c Nadk2
Tmtc4 Pdcd4 Snd1 Primpol Vdac3 Eif4b Cyp51 Exosc5 Rassf2 Txndc16 Atp6ap2 Gmppb Acot1 Gm28308 Rab13 Tnrc18 Fam220a Pdgfrb Socs5 Rplp0 Zbtb5 Gstcd Edem2 Rrp36 Srek1ip1
Sdc2 Vti1b Cdc42ep4 Bicd2 Mesd Ercc6l Eif2d Pold4 Sec24d Psmc4 Zfp784 Herpud1 Shkbp1 Rab5if Carm1 Zfp954 Cfap251 Angpt2 Commd6 Ndufv2 Nfkb2 Rpp30 Tns2 F8a Asxl2
Maco1 Irgm2 Ccnd3 Snapc1 Maml3 Qars1 Fgd3 Cd274 Cand1 Zfp266 Por Wdpcp Med16 Pkd1 Icmt Dtx3l Izumo4 Ten1 Hoxd4 Urm1 Gm20517 Sars2 Znfx1 Ighmbp2 Nampt
Klhdc1 Idh1 Hdlbp Septin11 Swi5 Dlg1 Entpd7 Slc39a14 Spg7 Alad Tmco4 Ap3s1 Mtus1 Trim46 Vars2 Fermt2 Tmem120b Ankrd13c Slc39a11 Rnf122 Ripk1 Scaf11 Zfp692 Abce1 Ube2b
Cgref1 A730061H03Rik Senp5 Srrd Tmem208 C2cd3 Trim17 Cog8 Zmym3 Pradc1 Ints2 Mrm2 Eif2a Smyd4 Guk1 Snrpe Mgmt Exoc5 Kctd15 Glmn Slc4a2 Caap1 Cinp Lgals3bp Cipc
Tacc2 H2bc7 Slc30a9 Crebl2 Nek11 Chmp2a Hinfp Nfib Ticam1 Calcoco1 Wwtr1 6820408C15Rik Mcm8 Cdc123 Snn Ddx17 Narf Zranb2 Cdk13 Kif15 Josd1 Gpr153 Fos Snx19 Acsl3
Ssc5d Acad9 Col1a2 Micos10 Acsf3 Rab7b Zfp61 Klf2 Ext1 Gm19426 Tg Ap4m1 Sugt1 Rmdn3 Serac1 Irf3 Rnf8 Mrpl19 Dzank1 Mbnl2 Ufsp2 Cox8a Rnf213 Tmem209 Foxc1
Bloc1s1 Notch4 Zup1 Pgpep1 Ugcg Nt5c Zfp703 Esf1 Sod1 Tmem161a Ift56 Phactr4 Necap1 Spsb2 Znrf2 Cmc2 Usp12 B230307C23Rik Hps6 Pole4 Cpsf6 Irak1 Jpt1 Tigit Sptan1
Akap7 Pold3 Pdzd8 Gm21974 Lin7c Galk2 Mbtd1 Nucb2 Mertk Zfp874b Vps37b Zcchc7 Lce1f Nr1h3 Dcaf8 Dhodh Ubald1 Brme1 Orc2 Thrap3 Gm15737 Slbp Trafd1 Grk6 Tmem18
Tm9sf1 Eif4a1 Chchd7 Cul3 Cdkn2b Zkscan1 Psap Trmt61a Etv6 Ltv1 Rnf214 Sf3b1 Tomm5 Elmo2 Rusc2 Atpsckmt Zmym4 Gbf1 Washc2 Evc2 Nop10 Hsf1 Tarbp2 Ube2j1 Taf1a
Rbm5 Ccn1 Cyhr1 Dtwd2 Ankra2 Zfp30 Mvb12a Irs2 B2m Plk4 Abhd8 Adnp Tfcp2 Vps11 Ece2 Kifbp Ppm1b Sdf2 Derpc Gprc5a Echdc3 Kbtbd8 Sec24c Ptpn14 Rsbn1l
R3hcc1l Calhm5 Rars2 Il20rb Pla1a Fam135b Smagp Tbcd Ptn Ncln Plekhg2 Abtb1 Lysmd3 Cage1 Golph3 Hes3 Dpep1 Yars2 Cabyr Osgep Cxcl1 Cbr2 Alg8 Lyset Cep250
Per2 Pierce2 Nrf1 Cnot4 Arf6 Dcaf1 Angptl4 Slx9 Opa3 Ganab Cops2 Rraga Ndufb3 Phip Hsd11b1 Prnp Atf6 Ppp2r3c Phb1 Dnajc2 Knl1 Pkd2l2 Pja2 Nab1 Zfp382
Liph Cwf19l1 Kctd11 Clec16a Rab2b Tpst2 Bud31 Esyt1 Dbr1 Cnnm2 Kif14 Mmp17 Coro1c Ccn5 Mcm4 Sned1 Cstb Eif4a3 Eef1g Tmem116 Nkrf Mob2 Fam32a Magt1 Prkaca
Ovca2 Larp4b Ttc13 Zfp160 Rpl22l1 Arl6ip6 Urb2 Zfp598 Scnm1 Phb2 Dnajb2 Atxn1l Nup58 Tbc1d14 Togaram1 Mrpl4 Ran Auh Arhgap28 Kdm4d Ust Ppfia1 Inpp5a Atp6v0c Man1a
Polr2g Nr2f6 Lrrk1 Zmym6 Gale Gas7 Bcor Trappc6b Ralbp1 Supt7l Slc25a21 Ifi44l Hnrnpdl Wdr37 Jmy Kin Prr14 Ddx20 Gps2 Lamtor4 Proser1 Rab31 Urgcp Xpo6 Tceanc
Ppp1r18 Galns Gnpat Mlh1 Snx30 Tut4 Hspa13 Chtop Mapk14 Nup107 Ccna2 Alms1 Fat1 Ctla2b Tmem14c Nsmf Lsg1 Prmt3 Czib Synj2bp Antxr2 Tspan33 Bcas3 Herc2 Sin3b
Anapc5 Loxl1 Pop4 Tbl2 Taf4 Tnni1 Zfp410 Fmn1 Xlr3b Cebpb Trip12 Wipi2 Sp4 Ubn2 Arl4d Abitram Ccng2 Celf6 Vapb Nsun6 Pld1 Aspscr1 Wdfy1 Rab3gap2 Agpat1
Vipas39 Wdr73 Mgat3 Lrrfip2 Cpt1a Rom1 Dvl1 Kat8 Mri1 Myl6 Vps72 Cfap53 Zfp87 Gm10699 Ech1 Mplkip Prcp Rgs12 Slain2 Srcap Prkar2a Arhgap23 Bckdha Hsd17b7 Klhl7
Luzp1 Gkap1 Mtch1 Fam131a Ebag9 Ddx60 Nubp2 Hspe1 Tet2 Slc35c1 Gpn3 Hspbp1 Zbtb49 Cnbp Manea Zfp444 Svep1 Nom1 Amd1 Ino80c Prkg2 Hivep1 Pdcd7 Gch1 Zfp688
Mterf2 Appl2 Tmem60 Sat1 Zfhx4 Psmd5 Mmp2 Ptpn22 Kcnk2 Relt Btaf1 Tbc1d32 Col12a1 Pex11a Atp6v0b Arpc5l Vapa Zswim4 Ndufs6 Gpr141 Gm10382 Natd1 Stx6 Zfp672 Hyal1
Plscr3 Gm37240 Stxbp1 Sema5b Mga Trim6 Cdk2ap2 Mrpl24 Oxnad1 Gabpa Cracr2b B4galt3 Smc1a Ndufb2 Pmvk Stag2 Mtg2 Ski Riok2 Znhit3 Gpat4 Hyal3 Hif1an Wnk1 Chd1
Cnppd1 Phospho2 Emilin1 Cystm1 Washc5 Tmem147 C1rl Pigl Braf Polr2e Slc1a2 Ing2 Pmepa1 Phf5a Timm9 Spryd3 Rnasel Fdps Tmem183a Slc5a3 Fap Zfp719 Umad1 Casp3 H2az1
Fhip2a Tmem248 Ikzf5 Tecr Zbtb44 Myo7a Atp6v1g2 Irf2bp2 Tm4sf1 Arhgap26 Tmem179b Efcab7 Picalm Zfp449 Gm5113 Rhobtb3 Mtmr3 Tle4 Septin9 Casc3 Zfp513 Tcirg1 Psenen Zbtb3 Thyn1
Ubqln4 Kdm4c Pes1 Mlana Zbtb9 Atg16l1 Tfrc Mon2 Ormdl2 Zcchc17 Pcm1 Trub1 Zdhhc24 Dym Dennd5a Tmem230 Usp2 Ehd4 U90926 Trmt5 Bnc2 Nudt1 Ifi30 Gm43552 Rrad
Ripply1 Polr3b Siah1b Mtor Podn Rabif Klhl1 Oga Cdc7 Zfp263 Eif4ebp2 Fancc Ppp2r2d Hipk1 Slc30a5 Eif3a Gm20390 Cav2 Hnrnpa1 Smc3 Ahcyl2 Tnfaip8 Phf23 Nagpa Nfatc2ip
Clu Acsbg1 Fkbp7 Polr2k Afg3l1 Hacd2 Aldh3a1 Snrk Tfpi Dda1 Gm5617 Aph1b Depdc1a Birc3 Tnks Bclaf1 Ogfod1 Tmem42 Prkag2 Hdhd5 Pyroxd2 Bpnt1 Zfp597 Mcph1 Lrrc73
Dcaf13 Mrpl45 Mul1 Dnttip2 Slc10a3 Wnt5a Rnf44 Gm10722 Snrpd2 Sod3 Leng1 Mif Hexim2 Osmr Pabpn1 Ubr5 Cd276 Cdc25b Safb2 Clasp1 Lcn5 Vta1 Tuba1a Sgf29 Pcx
Ppig Trib2 Pgam1 Zfp420 Phf8 Tgfbrap1 Sipa1l1 Map3k4 Pinlyp Ribc1 Fundc1 Zbtb18 Dnajb9 Adh7 Trpm7 Slc25a12 Pip5k1a Idh3b Mmp10 Zc3h11a Ptpn12 C1d Creb3 Rtl8b Rad51c
Ivd Dhx8 Hoxd3 Zfp141 Zfand4 Faf1 Zfp383 Zfp426 Ccdc87 Smarcc1 Uba2 Znrd2 Garin5a Clp1 Slc38a2 Foxd1 Rbm25 Zfp219 Mpc1 Plgrkt Irak2 Ptprk 4930522L14Rik Cep112 Abcc1
Cirbp Cdk5 Mkrn2 Srrm3 Cdkn2d Fkbp3 Dapk3 Ppp4c Zmat1 Mettl16 Niban2 Zfp948 Rapgef3 Gpr35 Pnpt1 Rabl2 Ifngr1 Nsun2 Hprt1 Klc2 Tm2d2 Prx Acd A330017A19Rik Aicda
Mrtfb Dph5 Ube2h Cep128 Mybbp1a Clba1 Scfd2 Nup85 Antkmt Daam1 Slc38a7 Usf1 Cavin4 Tmem86a Cox14 Pkig Gamt Serpine1 Paqr3 Rbks Ntan1 Magohb Flcn Gm9903 Clk3
Mkx Taf5 Slmap Stk38l Camk2n2 Ubox5 Kif22 Atg2b Gstp1 Gtf2a1 Mrpl15 Srsf3 Myl12b H2ac20 Tomm70a Frat2 Nagk Pank2 Alkbh6 Macroh2a1 Cep20 Pla2g15 Itsn1 Tmem38a Tmem184c
Acss2 F13a1 Nudt6 Xrra1 Mrps7 Rpl35a Eif2b1 Fblim1 4930553M12Rik Capn15 Alkbh5 Srrt Ssbp1 Mrpl11 Dixdc1 Uqcrq Ropn1l Pheta1 Maea Ankrd10 Lum Mypop Rps13 Vps45 Negr1
Zfp93 Rasal2 Cpeb1 Flnb Etfbkmt Cuta Arpin Tcim Dctpp1 Zdhhc4 Ttll13 Stx12 Wdr89 Atl1 Morf4l1 Cavin3 Socs3 Kif21a Hps5 Pafah1b3 Slc10a7 Clk1 Abhd13 Rbm34 Ruvbl1
Ccdc179 Lrriq3 Dctn4 Pepf Phlpp1 Jkamp Bloc1s6 Tubb2a Cyb5d1 Zfp292 Dnajc9 Odad4 Dock4 Ang Dzip1 Arf1 Cradd Gmnn Alg12 Shisa5 Inip Ctdspl2 Efcab11 Dhrs13 Gng13
Nabp1 Slc36a1 Tor1b Rgs7 Miga2 Prim2 Gabre Cxxc1 Ift70b Ftsj3 Tanc2 Fkbp1a P4hb Tmbim4 Rad51ap1 Ss18l2 Paqr4 Hint1 Pik3ip1 Cdh18 Tssk6 Decr1 Alpl Pogk Gak
Mms19 Plk3 Gtf2h3 Nlgn2 Stradb Washc3 Atic Itgb1 Igf2r Fosl1 Taf11 Ak1 Chtf8 Mafg Cdk15 Slc37a2 Dram2 Tmem216 Plekhf1 Cmpk2 Clca4b Sbds Slc1a4 Vcp Ptk7
Pdia3 Chst12 Ice2 Top3b Efnb2 Rbm4b Snrpg Ubr4 Esrra Imp3 Suv39h2 Aldh6a1 Tpgs1 Acsf2 Hsbp1 Gm7008 Suds3 Ube2f Phf14 Ccdc9b Ccm2 Dhx37 Mrs2 Itgb8 Rps18
Prrx1 Heca Cert1 Shank2 Zfp523 Otud5 Polr3e Cish Dcp1a Nsun3 Aasdhppt Mboat7 Acot13 Cfap61 Nap1l1 Chek2 Cnksr1 Ahsa2 Ppp1r11 Tcerg1 Sgip1 Pan3 Slc25a19 Zdhhc5 Uqcrb
Tmem156 Tapbp Kifc2 Naa40 Rnaseh2b Ap5z1 Ccl7 Flt3 Yy1 Zfp41 Psmd3 Nudt13 Lrrcc1 Tns1 Csnk1a1 Slc25a36 Snrpb2 Psma5 Spata1 Zgpat Sfi1 Vps33a Hspa5 Ier2 Tpk1
Srl Kmt2e Fam174a Zxdc Nacc2 Clec2d Snx27 Tigar Uck1 Nrp2 Arhgap11a Cnot12 Ivns1abp Eif4e Cs Ppp1ca Cln8 Hnrnpr Ptma Gbp6 Atp6v1c1 Ccnt2 Adamtsl2 Smg7 1810062G17Rik
Lca5 Rasa4 Ung Bsdc1 Pdcd11 Drg2 Eid1 Mettl28 Dnajc1 Klhl28 Gm27029 Rwdd2a Fdx2 Depdc1b Glce Foxo3 Zfp94 Osbpl2 Plod3 Zfp764l1 Ankef1 Wdr41 Coq10b Ncapg2 Ttc8
Ppm1k Cep55 Odf2l Spsb3 Ptgs2 Gm11175 Slx4 A430033K04Rik Zfp58 Zfp740 Pdp1 Rnf185 Cep89 Snu13 B9d2 Ndufa6 Galnt15 N4bp2l2 Nfe2l2 Lrrk2 Pacrg Rara Zfp35 Mcrip1 Tctn3
Prdm4 Dennd4b Fbxw8 Fam117b Chchd5 Dhrs7b Cdc50a Incenp Fam91a1 Psmc2 Eeig2 Nuak1 Ifit3b Wdr59 Galnt2 Fgl2 Map2k6 Tomt Mllt10 Mtmr2 Nudt5 Pcna Mrgprf Dnai1 Fanci
Nudt18 Mbd4 Zfp995 Lonp1 L2hgdh Faap20 Ccdc66 Gosr2 Apeh Csrp2 Stx8 Uhrf1 Nol10 Parva Fance Dennd2a Epn1 Calcrl Drc8 Pramel12 Adh4 Htra3 Dynlt3 Ndel1 Gga1
Kdsr Bcl2l1 Arsa Ift46 Bysl Hk1 Rps11 Mief1 Nr1h2 Pccb Zzz3 Tmem260 Brd7 Eif2ak1 Ints4 Azin1 Bid Zfp473 Spring1 Gga2 Cry1 Rdh5 Tmem191 Ap1ar Zyg11b
Rnf20 Pip4k2b Mrps23 Dnajb1 Ddr1 Mrpl20 Anks3 Msrb3 Erlin2 Rpl22 Srm Lemd3 Fbn1 Hmbs Nt5c3 Ndufs5 Mrpl14 Anapc10 Tm9sf2 Atad2 Egf Zc3h3 Tmem41b Ppp4r1 Prmt9
Slc39a6 Acyp1 Tcf19 D8Ertd738e Dhdds Rpl32 Cdk11b Ufd1 Plin3 Ushbp1 Uprt Mrps18c Akap13 Cad Tsc22d3 Ak8 Asl Mettl14 Trip6 Timm29 Rybp Pag1 Rras Mis18bp1 Etv4
Sphk1 Oxa1l Desi1 Gins4 Hmox2 Neurl4 Siglec1 Saysd1 Trim2 Slc35a2 Rprd1b Pcnx3 Rad9a Ppp4r3b Orai1 Rbbp6 Aldh1l1 Mapk1 Exosc4 Mlf2 Cep85 Prepl Timmdc1 Gpr180 Catsper2
Moap1 S100a8 Ccdc28a Arhgef25 Etfrf1 Tiam1 Trim35 Fancd2 Tfdp2 Dnpep Tspan14 Ifitm3 Morf4l2 Ro60 Mre11a Rsph3a Smu1 Stard4 Mrm1 Synj1 Gar1 Epc1 Bloc1s4 Nfkbie Cenpc1
Nectin3 Or1d2 Wdr75 Obsl1 Tpp2 Hlf Dnajc18 Flad1 Bag5 Zc3h12a Atg16l2 Slc25a53 Cdr2 Sbf2 Mapk8 Rad9b Bcap31 Bcl9l Timm10b Fbxo17 Fam193a Ift74 E4f1 Mthfd1 Zcchc9
Snx18 St6galnac4 Dnm1 Slc25a16 Pebp1 Zfp975 Ubxn4 Fam98a Fbxo24 Cbr3 Nudt8 Foxo6 Nupr1 Zmiz2 Tbpl1 Nme7 Ncald Rpl7 Trpm8 Deptor Catsper1 Coa8 Smim3 Nopchap1 Lrif1
Gtf2a2 Gnaq Emsy Med26 Styk1 Gpx8 Tmem223 Ormdl3 Mlx Itih2 Ap2b1 Nsun4 Fosl2 Adhfe1 Cd74 Tbrg4 Heatr3 Cwc25 Has2 Klhl15 Iftap Nop53 Apip Tbc1d13 Slc30a1
Cpne1 Gata3 Elp4 Crcp 4933424G06Rik Mink1 Pdxp F8 Cep63 Znhit2 Lrfn4 Hlx Asah1 Tsr3 Cdk7 Spata2 Ube2d2a Myadm Ipo5 Phrf1 Slc29a1 Poli Ccdc134 Zfp446 Cox5a
Mxd4 Srprb C1ra Plaa Mrps18b Dusp13 Tpp1 Zkscan3 Ptch2 Atp6v0a1 Acox3 Clcn5 Ep300 Tnip3 Smurf1 Mapk7 Zhx2 Fyco1 Zc3h10 Tmx3 Sema4c Afg1l Tm9sf3 Zfp143 Mitf
Mdh1b Frg1 Pip4p1 Lox Zfp623 Pin1 Taf3 Cavin1 Cmss1 Naa25 Creld2 Crlf2 Lnpep Ogt Eif3m Fam227b Pde4dip Ndufb6 Atp10d Snx12 Vamp3 Iqgap3 Nktr Zfp994 Ndufv3
Psmb4 Timm22 Zfp963 Ftdc1 Wdr36 Clec14a Skil Ankhd1 Ate1 Hist1h2ap Cdv3 Ociad1 Isoc2a Zfp146 Nucb1 Ifi203 Myc Rnf40 Limch1 U2af1l4 Rrm1 Dcn Tmub1 Uba52 Adcy7
Il3ra Prc1 C2cd5 Rita1 B4galt1 Hcfc1 Ccni Crygd Lsm8 Prr13 Tmem178b Hivep2 Ndufs7 Galk1 Ptbp1 Wdr24 Rps3a1 Ccs Gm5444 Mrpl22 Gfpt1 Col1a1 Sik2 Tmem19 Calm3
Slc23a4 Tnfsf18 Pabir1 Stx5a Kmt2b Seh1l Mapt Cdc42ep2 Gspt1 Cd164 Cttnbp2nl Glt28d2 Mrpl28 Gtf2i Cdc42bpb Pdcl Chd4 Aip Zcwpw1 Rnmt Blcap Fiz1 Gbp2 Gabarap Rmnd1
Sms Fem1c Ramacl Optn Tnfrsf9 Kirrel1 Ccdc9 Slc39a9 Cyp20a1 Sir2l1 Gpr85 Klra2 Rpp38 Uhrf2 Bicc1 Zfp628 Tuba1c Vps51 Bmp2k Tbc1d4 Cdon Cnpy3 Pde7b Tbc1d5 Parp3
Vpreb1a Klhl20 Pcnp Lats2 Ccdc91 Mcm10 Txndc12 Akap3 Ccdc186 Prdx3 Acsl4 6430550D23Rik Polr1c Gm28044 Pard3 Ndufa12 Irf1 Stxbp6 Mcc Ptov1 Dhx58 Ggps1 Vrk1 Sco2 Zfp90
Csde1 Asb1 Fcf1 Trappc3 Pdhb Zmpste24 Uvrag Mterf4 Gorab Tdp2 Trmt2a Csf1 Mast4 Cbr4 Tyw5 Gm28557 Slc35h1 Phlpp2 Chmp3 Ssr2 Magoh Cdc20 Hars1 Mctp1 Snrnp48
Fn3krp Abcg2 Hmgcl Zpr1 Dap Wdr81 Cuedc2 Ddx59 Cyb5rl Hmgcs1 Pcyt1b Dmac1 Nudcd3 Tenm4 Arrdc4 Zfp365 Trap1 Clhc1 Rassf1 Mybl2 Mims1 Cherp Ddrgk1 Aplf Gmppa
Ncoa4 Ddc Map3k7cl Hmgcr Hyls1 Klhdc2 Rad23a Gm20441 Dnajc13 Crip2 Mkks 2410002F23Rik Snapc4 Ddias Ppme1 Arrb2 Megf9 Mapre2 Stab1 Mob1b Pgm2l1 Tchp Cct4 Rps28 Tmem266
Trp53inp2 Helq Get3 Abt1 Wdr19 Ago1 Rpa3 Derl2 Mdc1 G430095P16Rik Tmem127 Rpl4 St3gal3 Denr Tmed10 Rnf145 Stt3a Plekhb1 Fam20c Aftph Ap4b1 Fam180a Nsfl1c Dmxl2 Nhlrc3
Cfap100 Fyn Ppil4 Tmcc1 Eef1akmt3 Mpdz Clic4 Ubiad1 Ppil2 Zscan20 Fbxo30 Aimp1 Gng8 Elp1 Slc22a17 Crat Hsdl2 Ext2 Akap11 Nfkbil1 Wdr62 Elk4 Triap1 Eya3 2310022A10Rik
Emid1 Rnasek Sgcd Rps3 Ppp1r12c Htra2 Rce1 Gask1b Zswim9 Ptcd2 Ddx1 Atp6v1d Hbp1 Loxl4 Marveld1 P2rx4 Kbtbd2 Brix1 Insig2 Lmf2 Golt1b Dguok Mxra8 Tfpt Tmem119
Trib1 Zbp1 Tspo Nmd3 Fam111a Srpra Polr3h Exoc3 Cxcl10 Entpd1 H3c2 Klc1 Maf Zfp644 Col27a1 Il1rl1 Akt1s1 Nufip1 Traf5 Mia3 Mon1a Adamtsl4 Stom Pygo2 Ints14
Smim19 Pfas Prxl2c Tmem140 Hsp90aa1 Ift20 Cct5 Pwwp2b Tmem176b Rnft2 Qrich1 4930524J08Rik Nif3l1 Troap Tm9sf4 Oxr1 Rmc1 Ears2 Kbtbd4 Lrrc41 Ppp6r3 Irf2 Ldhb Thada Pus1
Zfp638 Rock2 Arl5b Plekhb2 Icam5 Thbs1 Mrgbp Ip6k2 Sfxn2 Marchf8 Mrps33 Usp54 Ost4 Stk32c Crygs Erlin1 Nasp Kctd7 Cpsf1 Jmjd1c Smndc1 Pals2 Olfm1 Cgrrf1 Samd4
Zfp384 Creld1 Prkx Rfc2 Yipf5 Wdr45b Cdc37 Sfxn5 Cyb561 Atad3a Map4k5 Fdxr Ankrd54 Rlim Tnks2 Ston2 Dnajb6 Midn Ptges3l Smarce1 Josd2 Pcid2 Hdgfl2 Agpat5 Aspn
Zfyve27 Zfc3h1 Asph Hsp90b1 Tmem160 Txlna Spry4 Smim12 Gstt3 Dgat1 Pemt Angptl2 Vps13d Invs Sbf1 Nlk Ppp1r10 Atp5f1b Usp9x Ubald2 Qki Srgap2 Slc25a42 Hsdl1 Nsrp1
Rptor Arl13b Dele1 Prpf6 Enkur Slc38a12 Proser3 Nit1 Herpud2 Aldh1l2 Ttc21a Commd7 Nemp1 Ints3 Rnf141 Osgin1 Wdr91 Usp30 Actl6a Hexa Ddit4 Lrtm1 Trim47 Saraf Utp14b
Ablim1 Zbtb20 Zfp558 2010109A12Rik Rad17 Birc6 Rusc1 Sptssa Gmpr2 Gm5475 Slc33a1 Yaf2 Olr1 Strn3 Gcat Mthfsd Mrps10 Btbd19 Atad1 Ehd1 Trim65 Aldh7a1 1810049J17Rik Klhl26 Bcl2l13
Ccdc181 Rfx5 Ddx47 Ankk1 Glis3 Commd9 Eny2 Lrrc27 Akr1c18 Ulbp1 Tbcc Ctif Tbk1 Snrpb Pdpn Ndufa11 Pnkp Brms1l Gm26965 Rprd2 Ddx27 Hmgn2 Lbh Mlycd Trnt1
Txnrd2 9330159F19Rik E2f4 Rps27 Acly Adamts5 Rab42 Dnajb11 Zcchc3 Tor1aip2 Birc2 Zfand3 Dtwd1 Vmac Nr4a2 Srsf2 Bach2 Idh3g Flot1 Gpalpp1 Git2 Osbp Spag5 Ankrd24 Nfkbiz
Src Dagla Kifc5b Ehbp1 Tmem150a Zfp369 Cep44 Arl2bp Lmtk2 Lonp2 Cstf3 Uvssa Sash1 Gdpd2 Dcaf15 St7 Nae1 Zfp689 Ncbp2as2 Cenpp AU040320 Cdc6 Atf3 Dnah17 Sec61a1
Amz2 Itch N4bp1 Igf2bp2 Xaf1 Snrpa Gcdh Ptprn Nbdy Dtx3 Mtg1 Eloa Rnft1 Wdtc1 Mims2 3300002I08Rik Eml6 Lmntd1 Gpr157 Zfp273 Cbarp Ces1a Col4a2 Tgfb1i1 Cd82
Nfx1 Zfp953 Nek2 Atrip Fpgs Ccrl2 Rnf187 Sh3bgrl2 Pigt Abhd11 Thap12 Dpf1 Prdx2 Yif1a Lzts2 Orai2 Pura Ing3 Oaf Psma7 Susd6 Psmb8 Mfap1b Gm20422 Shq1
Atosb Slc37a3 Tti2 Ttc41 Zfr2 Usp29 Hsf2 Ptpn2 Col6a3 Pikfyve Vac14 Galnt9 Tnfaip8l1 Herc1 Eya1 Tdp1 Man1b1 Slc5a6 Tmem107 Ppox Sc5d Kctd13 Rhoa Six5 Mrc2
Tpt1 Rars1 Sumf1 Arnt Wdr31 Ramp2 Ralgapa1 Mcm2 Tmem33 Mrm3 Cdca5 Mtpap Smg8 Usf3 Wdr26 Tmem243 Srsf10 Crppa Paqr7 Nolc1 Gpkow Anapc16 Api5 Kptn Nars1
Akap10 Mttp Zswim3 Rtel1 Ggnbp2 Gnb2 Zfp760 Kmt5b Usp22 Ddx56 Asns Rb1 Atp6v0d1 Rrp1b Prrc2a Dhx29 Eif1ad Pisd Map3k20 Apon Nol8 Gtf2h5 Mlst8 Lrrc17 Sh3kbp1
Rfc3 Trappc5 Xpc Proc Tlnrd1 Jun Serpinf1 Gas2 Elf4 Eef1a1 Ndufaf5 Usp38 Gfra1 Odad1 Micall1 Zfp958 Rad1 Gps1 Rab21 Tacc3 Gga3 Cpt2 Eda2r Pgghg Scarb2
Id1 Dcun1d5 Tmem129 Pld2 Inhca Ypel3 Spink4 Map2k1 Atg2a Arl8a Klf13 Elmo1 Dyrk1a Snhg16 Syncrip Arl2 Spindoc Arid4a 4933415A04Rik Sinhcaf Mt2 Atm Ssmem1 P4ha1 Smap1
Gm10717 Hgsnat Ogdh Cdca7l Pknox2 Nudc Rer1 Osbpl8 Alg3 Mvk Acat1 Leng8 A930004D18Rik Btg1 Sae1 Birc5 Lpl Bdp1 Yipf2 Dcaf17 Calml4 Mgat1 Ogn Gpr137 Gpat3
Slc16a3 Triobp Omd E2f5 H2ac13 Mrps21 Zyx Trmt10c Naf1 Socs4 Uros BC049762 Ifitm2 Kif18a Cox7a2l Tubd1 Tle6 Gcc2 Gm14137 Tubgcp2 Sumo1 Fbxo8 Hexim1 Fbh1 Ugdh
Dgkd Zfp553 Wdr76 Klk4 Gpi1 Twf1 Rnaseh1 Orc3 Ncaph Hoxa9 Wdr4 Lonrf1 Fbxo38 Prdx1 Fbxw9 Coa7 Fbxl19 Plce1 Cybc1 Tmem256 Mettl23 Socs7 Large1 Sgta Pcolce
Cdkn1a Tfb2m Sqstm1 Sharpin Zfp267 Ect2 Raf1 Gm10941 Pitrm1 Emp1 Dact3 B9d1 Stt3b Isg20l2 Cnot6l Gbp11 Cbln3 Wiz Glmp Gm42674 Gm9776 Arhgap24 Dlec1 Farsa Nfkbib
Tpbg Carnmt1 Prpf38b Atad2b Wdr53 Tcte2 Qsox1 Pus10 Spred3 Lsm4 Ddx10 Abhd16a Mageb3 Alg1 Higd1a Matcap1 Gtf3c6 Pex10 Dnm2 Mief2 Rab6a Nelfb Gem Abraxas1 Rbbp8
Pnkd Dars2 Rnf168 C730034F03Rik 3110070M22Rik Ewsr1 Ift43 Mrnip Specc1 Nup43 Ccdc57 Pinx1 Sun2 Tlk2 Scoc Cdc5l Rbm4 Ift172 Errfi1 Cwc27 Gm10801 Zfp9 Fam107b Tent5a Zfp941
Dhx34 Lrig2 Tbp Tfg Dpagt1 Nop16 Ptrhd1 Ccn2 Efcab14 Abcc4 Col24a1 Marchf5 Ufm1 Gtf3c4 Ghitm Polk Soat1 Wdr3 Cdk20 Tep1 Erap1 Adck1 Hipk3 Surf6 Shoc2
Zfp942 Rangap1 H2bc9 Garin1b Pfdn2 Tent2 Hemk1 Ash2l Eps15l1 Ccnb2 Ccdc157 Bscl2 Pi4k2b Aen Saxo6 Nat9 Nadk Usp31 Isoc1 Gopc Srgap3 Ptprs Slc72a1 Rpusd4 Stip1
Crk Fnbp1 Lgals1 Zrsr2-ps1 Anapc2 Nsa2 Col7a1 Fam168a Stat6 Bub1 Anp32a Pigv Cenpo Ndufaf1 Rbm39 Oser1 Kif2c Tjap1 Rab11fip5 Araf Nadsyn1 Gm49486 Pabpc1 Tpx2 Hps4
Rpl6 Zfas1 Ube2v2 Pttg1ip Sec13 Hcar2 Nrip1 Wnt9b Tdrp Rfx3 Amdhd2 Dctn1 Cks1b Avpi1 Corin Alkbh3 Calm1 Polr3k AW146154 Tmem267 Itpr2 Slc12a4 Map3k11 En1 Atp13a3
Cdh17 Copg2 Pecr Hnrnpul2 Ube2q1 Gadd45b Arfgap2 Hcfc1r1 Ccdc137 Babam1 Arhgap1 Acbd5 Slc25a5 Morc3 Dpt Lamp1 Cib1 Skic3 Ift27 H2bc21 B3galt6 D16Ertd472e Ccdc22 Nop14 Immp1l
Prdx6 Gm3625 Atxn7l1 Prg4 Nfxl1 Arid2 Fkbp14 Rab11a Prr14l Sugp2 Cd109 Selenow Nmral1 Ilf2 Cnksr3 Synpo Ssc4d Hrct1 Khsrp Lsp1 H2ac15 Ppt2 Rhebl1 Fam89b Actn1
Oip5 Vamp1 Cdadc1 Plaat3 Dbnl Recql4 Arhgef9 Fam72a Smad6 Shmt1 Nutf2 Lasp1 Bcl10 Bap1 Zc3h6 Impdh2 Ccdc126 Ranbp2 Rps26 Plag1 Samm50 Zfp667 Adpgk Pdxdc1 Rbms1
Tspyl1 AI987944 Ccdc138 Cfap210 Ankrd16 Pde10a Pigc Gys1 Gm20458 Spcs1 Cog5 Tmem101 Dedd2 Sf3a1 Hikeshi Srrm2 Enpp3 Shox2 Dusp1 Rab36 Sapcd2 Tlcd2 Wnt1 U2surp Galr3
Oxsm Ppm1a Ubap2 Foxa3 Mzt1 Katnb1 Knop1 Ppp2ca Map3k6 Zdhhc7 H2ac25 Clpp Arf4 Ppp2r3d Mrps35 Ttc33 Fcrlb Casq1 Arl6ip5 Slc9a8 Fam50a Ttc39d Frmd4a Zfp277 Samd1
Tpd52l2 Tmc6 Tbc1d7 Taf12 Zzef1 Gbp4 Apc Isl2 Asb8 Resf1 Gtf2f1 Cenpl Peli2 Sidt2 Utp15 Psmd8 Dpp7 Vcam1 Rab11fip3 Ccar2 Spaca9 Hdac5 Fbl Ebna1bp2 Hspbap1
Vgll3 Rack1 Cchcr1 Llph Jmjd6 Grpel1 Stard6 Def8 Trim24 Mgme1 Tfb1m Ccnd1 Nfix Cfap70 Txndc9 Mrpl50 Wwp2 Afap1l2 Golgb1 Raph1 Ckap2l Dusp7 Unc13b Pim3 Hspb6
Rps19 Sucla2 Cstf1 Npat Socs2 Rsrc1 Racgap1 Arhgef10l Fam53b Vat1 Spc25 Srfbp1 Tiprl Oat Tedc1 Optc Brms1 Itga5 Cxxc4 Tcaf2 Cenpw Sphk2 Sub1 Vamp4 Cask
Psat1 Cnot9 Kif23 Sec11c Tnfsf8 Armcx6 Mrpl30 Pelo Tada1 Spaca6 Lsm5 Taf4b Atrnl1 Met Mmachc Tmed2 Ccdc97 Rabggtb Dusp14 Ppp1r12a Vmp1 Bloc1s5 Zbtb21 Nsmce2 Ark2c
Dpf2 Abl2 Ilf3 Lsm1 Nmt2 Atp5po Sh3bp5l Slc12a9 Hsp90ab1 Bcl3 Gpr137c Egr2 Med28 Ska2 Dynll1 1810024B03Rik Foxp1 Kdelr3 Lmcd1 Plpbp Ddx54 Ywhag Selenok Cnot3 Coxfa4
Flrt3 Zfyve26 Gpr108 Strip1 Ggta1 Mrpl49 Sptlc1 Tcf4 Zfp568 Larp7 Utp14a Map4 Chka Sf3b2 Lias Anapc7 Pycr1 Phf13 Ttc3 Chsy1 Cdc40 Lrch4 Cfap97d1 Ogdhl Cpeb3
Hp Tent4b Dclre1a Akap1 Alg13 Rcor1 Aloxe3 Klhl38 2810021J22Rik Traf6 Tmem259 Zfp189 Cycs Eif3f Elp5 Ap3d1 Adam3 Plat Yod1 Fdft1 Sf3b4 C1qtnf6 Inava Hadhb Nmnat2
Samtor Cox15 Tmem222 Atp9b Hnrnph3 Top2b Eif4h Zdhhc8 G2e3 Axin1 Cenpu Rnf170 Cstf2 Atp5pb Ddx3x Cyp46a1 Katnal2 Usp34 Relb Zfp759 Dclre1c Cse1l Usp6nl Atp6v1e1 Zhx1
Lsm14b Mmaa Camp Tfpi2 Aldh3a2 Uchl5 Chd3 Taf6l Lmod1 Hint2 Gabpb1 Scai Wtap Atp5mc1 Spdl1 Ppat Gm28043 Smarcal1 Mndal Ubap2l Gnl2 Tmem126a Lamb2 Rps6ka2 Gtsf1
Zfp839 Stxbp4 Map3k7 Ccpg1 Pxmp4 Wbp4 Scly Tmem203 Cog2 Igf2bp3 Zfp658 Ldha Rtf2 Cldnd1 Tbc1d17 Nelfe Idi1 Ipo4 Pitpnb Cass4 Utp4 Kdm6a Sys1 9530068E07Rik Rev1
Tbrg1 Fam216a Zbtb43 Hscb Adck2 Ufsp1 Kansl2 S100a3 Alg2 Cacna1g Il6st Xrcc6 Tbc1d23 Zng1 Slc35b2 Lclat1 Bin1 Ell Eif1ax Foxk1 Ammecr1l Zfp235 Kifap3 Ints5 Cd44
Acp6 Tmem163 Elp2 Ep400 Fndc3a Sertad3 Snx25 Cdk19 Zfp451 Tmem106b Rnf41 Lrrc28 Odf2 Senp3 Megf8 Aknad1 Slc4a1ap Usp3 Myof Nr2f1 Ap3m1 Mfap3l Mcm7 Slpi Spr
Ggct Tbc1d20 Cep104 Mat2b Papola Bahcc1 Park7 Gpatch3 Nf1 Ppia Sin3a Agrn Zfpl1 Glrx2 Ints10 Otub2 Prdm2 Rbmxl1 Adam32 Zranb3 Tle3 Mid1 Yap1 Mapkapk3 Rgl1
Ttbk2 Sar1b Stk35 Tmem165 Cep120 Tnfrsf21 Ints7 Cdk9 Pmp22 Traf1 Cdk8 Gss Mogs Pak2 Gcc1 Uck2 Smcr8 Emg1 Rpgrip1l Brd8 Gm42791 Snrpd3 Anapc13 Uqcrh Krt80
Klf3 Ccdc51 Gask1a Plpp1 Slc19a2 Ddx52 Spcs2 Zfp106 Dad1 Smad1 Gpatch2 Cct6b Trir Gm21738 Nupr2 Hoxa2 Borcs5 Sec24a Rapgef6 Slc35b4 Tef Camsap2 Hyi B3galt4 Akap8l
Morc2a Naa12 Cln5 Ppp1r2 Arrb1 Smim33 Ywhae D2hgdh Nup93 Ppp2r5b Samhd1 Rragc Wsb1 Camta2 Coq4 Tprn Foxp4 Rasgrp3 Hepacam2 Stambp Htra1 Upf2 Slc9a9 Timm50 Xrcc1
Ssr4 Hps1 H2ac22 Tnrc6b Pwwp2a Nemf Wdr7 Hat1 Zfp326 Tmem175 Gnai3 Mrpl54 Mphosph8 Ctnnd1 Krcc1 Banf1 Srpk1 Tmem219 Ift57 Ctdsp2 Rab10 Apobec1 Stk38 Tmem141 Arhgdib
Cxcl12 Olfml2b Gnas Lekr1 Tmub2 Otud4 Ankrd44 H2ac23 Ndor1 Igf1 Rbm42 Chpf Naa60 Spag9 Kpna3 Flywch1 Fnip2 Otulin Foxj3 Slc35e3 Phpt1 Ap1m1 Dmap1 Rab1a Exd1
Rab34 Hsph1 Ppp1r3f Timm17b Taf7 Rpl23 Thnsl1 Zfp866 Tspan31 Sec22a Adam17 Add3 Itga6 Pacsin2 Cacna1b M6pr Hells Srp19 Mtmr4 Ecd Irf2bpl Gabarapl2 Zfp91 Nxn Psmd1
Cd81 Dcbld2 Parp8 Kazald1 Pld3 Atrx Rpl26 Nfe2l1 Ube4b B4galt5 Impact Vamp8 Polr3d Polr1h Ppm1d Nfatc2 Tmem170b Ncstn Ccnl1 Lbr Dnaaf19 Vps53 Etv5 Upp1 Idnk
Fbxl9 Eef1akmt1 Fam117a Dhrs7 Glipr2 Armcx2 Exosc3 Cct8 Cfap74 Ecsit Rrp12 Sema3a Cstdc2 Nup155 Ebp Atp5f1c Eno1 Tbck Hycc1 Micos13 Pum2 Arb2a Borcs7 Ankrd9 Erbb2
Snx32 Rgs19 Clptm1 Pprc1 Fam53a Kiaa0895 Ctxn2 Sec22b Pafah1b1 Sart1 Osbpl11 Lsm12 Pik3r3 Prickle1 Haus7 Ndufs3 Cul4b C1qtnf1 Pcbp2 Ccdc17 Ldb1 Vkorc1l1 Nbeal1 Gpank1 Gatc
Thap2 Zfand1 Map1lc3b Ubac1 Fam234a Insig1 H3-3a Wdhd1 Brca2 Zfp512 Rcn3 Sec61b Csnk1g2 Atf7 Il1rl2 G3bp2 Nol4 Cpd Ercc5 Zhx3 Cnot6 Zfand2b Rab5a Il31ra Coa6
Bcl6 Zcchc14 Ankrd1 Pnpo Bub1b Tcf3 Elavl1 Ppp1r14b Trim30b Hnrnpm Scamp3 Acadsb Zfp677 Furin H2-Q4 Ubl4a Ap4e1 Slc25a33 Ndufa2 Mapk1ip1 Jade1 Cldn15 Zgrf1 Tmcc2 Mxd1
Fkbp15 Daglb Muc1 Plekha8 Angpt1 Thumpd1 Mtnap1 Rpl27 Mrps15 Fancm Grwd1 Dcun1d4 Ap3m2 Zfp51 Fbxl2 Klf9 Lpin3 Cirsr Nr1d1 Hs2st1 Setx Npr1 Hrh1 Peg12 Letm2
Edf1 Fibin Dedd Pi4kb Fam149b Nf2 Tuba1b Tra2a Rps6ka5 Trmt112 Usp35 Inpp4a Ube2c Tasp1 Pde7a Mnt Pi4k2a Tut7 Heatr1 Atg5 Rbl1 Fbxl17 Pigf Smdt1 Agrp
Unc50 Slc35b1 Cblb Rlf Commd1 Mon1b Stoml1 Srd5a3 Dazap2 Taco1 Pcmtd1 Ccdc42 Zfp710 Trim37 Shb Tnni2 Cept1 Pepd C1qtnf5 Cdk5rap1 Malsu1 Dync2h1 Sap30 Mtf1 Snx15
Tmbim1 Spink10 Eftud2 Thoc1 Polr2b Ccdc77 Gm17268 Fntb Rab39b Brip1 Prmt7 Rab40b Zbtb24 Medag Unc13a Cars1 Kat6b Trmt6 S100a4 Max Ppp2r5a Plrg1 Arl3 Atp6v1h Serpinb6a
